Organism: Saccharomyces cerevisiae S288C
Source: Saccharomyces Genome Database phenotype annotations

Genes whose perturbation gives this phenotype (1):
- PAT1 (deadenylation-dependent mRNA-decapping factor PAT1): reduction of function, classical genetics, no significant increase in the frequency of loss of a mini-chromosome fragment (CFIII) relative to w PMID:23893485

Phenotype: colony sectoring: normal
Formation of wedge-shaped sectors, with a different color or appearance, in colonies of cells growing on a solid substrate.
